Organism: Homo sapiens
Source: ChEA3 tissue library, circulatory
Content: genes co-expressed with the factor in samples of this tissue

Co-expressed genes (300):
ARHGAP39, KPTN, ATXN7L2, ZNF408, PRR22, GET4, EMC9, NOC4L, ADRM1, CLUH, LRFN1, RNPS1, F12, C19orf48P, RCE1, MRPL38, FAM110A, GPATCH3, RELB, VARS2, ZNF335, TRAF4, DNAAF3, NRG2, MIIP,
DNTTIP1, DDX28, NFKBIB, PELP1, CCDC137, EBI3, ACD, ARHGAP33, SPOUT1, C1orf159, PAFAH1B3, ARMC7, PDRG1, RHOF, RBM38, RPUSD1, PRICKLE3, TSEN54, RHOV, PDCD2L, RRP1, TTC9B, ISYNA1, SYNGR2, FBXL6,
C19orf33, ZNF628, YJU2, CEP131, PSCA, GALR2, OGFR, RNF126, CITED4, DECR2, MRGBP, SLC66A1, FAM209A, ELFN2, GFER, GPKOW, ZNF296, RPS6KA1, CMTM3, RNF166, TMIE, AMH, ZNF777, DDX51, TMEM86B,
PQBP1, CXXC1, ADM5, PEX16, TMEM201, C19orf47, KLHDC4, RTN4R, TRMT61A, DUS1L, MRPS2, GPRIN1, SAC3D1, FBXO17, WRAP53, MAD2L2, SLC16A5, PPP1R16A, NRL, DHX34, UBE2J2, ZNF593, BCL2L12, SNORC, CD70,
CCDC22, MCAT, CNFN, ROPN1L, STRA13, ZNF598, RHBDD2, ADAT3, SMARCB1, SLC25A39, DMAP1, MAPK8IP2, CCNO, WASH7P, PEX14, PUS1, DPH2, PEMT, CLASRP, SNAPC4, SNX8, AC004556.1, CDT1, HSPBP1, WRAP73,
CIZ1, NOP2, SDF2L1, CRTC2, SPATA2L, BRAT1, RAC3, ARHGEF16, SMYD5, DDN, ZNF837, TAF6L, ADISSP, ACTR5, VPS4A, TEAD4, PRPF6, LPAR2, DUSP9, INTS11, PFN1, LSR, BRMS1, CCDC17, ZNF787,
DND1, UNC5A, NOSIP, HES4, ZDHHC18, BOP1, ADCK5, RHEBL1, NOB1, TMEM52, RALY, MT2A, RP11-475I24.9, FRMD8, FAM229A, BCL2L1, CAMSAP3, CHMP1A, DBF4B, CIB2, MATN4, NELFCD, DHDH, DOHH, INTS15,
SIRT7, CDC42BPG, MTG2, ZNF707, NSFL1C, TRAIP, CNTROB, ATAD3A, RASSF7, TMEM222, YDJC, C1QTNF12, MANEAL, TMUB1, ATAD3B, SSTR5, LAGE3, RGS19, RRP9, PKMYT1, MT1E, ENKD1, FO538757.1, HCN3, KATNB1,
H2AB3, FAM222A, CYC1, GRIN2C, CHRM4, PAQR6, CDK11B, FBXO2, GALNT14, TIGD3, IDH3B, MYEOV, PPCDC, RAB19, SPINT2, ELMO3, LRRC14, GPR3, C10orf55, TGM4, PUF60, GUCA1B, TIMM17B, SPATA33, PKP3,
DTNBP1, KRT8, GPX4, CTU2, TONSL, WFDC2, ZGPAT, TERT, TOP1MT, TSNARE1, BRD9, PRSS22, ATG4B, C6orf136, MT1JP, SLC19A1, RPL8, PISD, TRIP10, TOMM40, RECQL4, ZBTB48, TMEM160, S100A2, PAQR4,
MNX1, BCL7B, CORT, MYBL2, NCAPH2, POLR2E, ATP6V0E2, RP1-34B20.4, PHC2, DBNDD1, FSD1, VSTM1, CLPSL2, TELO2, LRRN4, NEUROG2, GLTPD2, RBM42, DDX27, PHF21B, FAHD2CP, FOXRED1, MRPL12, SUV39H1, C1QL4,
TMEM11, SNRPB, MRM3, ALYREF, HSD11B2, GJB3, TEDC2, CATSPERZ, PDZK1IP1, DPH1, GNB1L, H1-10, SLC25A10, LIG1, HUS1B, FAHD2B, NOC2L, STK11IP, PROC, FAM174C, CSPG5, MRPL4, PAXX, ZNF212, NUDC

Transcription factor: HOXB9 (homeobox B9)
